Relations of Homo sapiens DHODH in curated interaction databases, through Pathway Commons

DHODH interacts with ATAD3A (IntAct) [PMID 22453275]; BST1 (BioGRID) [PMID 33961781]; C1orf54 (BioGRID) [PMID 33961781]; CYC1 (BioGRID) [PMID 22939629]; FKBP8 (BioGRID) [PMID 22939629]; FTL (BioGRID) [PMID 33961781]; GMPPB (BioGRID) [PMID 26186194, 33961781]; HNRNPM (BioGRID) [PMID 22939629]; ILF3 (BioGRID) [PMID 22939629]; MT2A (BioGRID) [PMID 21988832]; NDUFS8 (BioGRID) [PMID 22939629]; OGDH (BioGRID) [PMID 22939629]; PIPSL (BioGRID) [PMID 33961781]; PLP2 (BioGRID) [PMID 22939629]; RNF19B (IntAct/BioGRID) [PMID 32296183]; SDHA (BioGRID) [PMID 22939629]; SDHC (BioGRID) [PMID 33961781]; SDHD (BioGRID) [PMID 33961781]; SERBP1 (BioGRID) [PMID 33961781]; SLC31A1 (BioGRID) [PMID 33961781]; SSBP1 (BioGRID) [PMID 22939629]; TMED10 (BioGRID) [PMID 21988832]; TMEM95 (BioGRID) [PMID 33961781]; TRIM67 (BioGRID) [PMID 36215168]; TTPA (IntAct/BioGRID) [PMID 32296183].
DHODH interacts with UBQLN2 (BioGRID) [PMID 30442662]; VAC14 (IntAct/BioGRID) [PMID 28514442, 33961781].